Organism: Aspergillus nidulans FGSC A4
Source: Gene Ontology annotations
Aspect: molecular function
Evidence codes: IBA biological aspect of ancestor; IEA electronic annotation

Genes annotated directly (1):
- ANIA_01222 (S-adenosylmethionine synthetase sasA): enables, IBA; IEA

GO term: methionine adenosyltransferase activity
Catalysis of the reaction: ATP + L-methionine + H2O = phosphate + diphosphate + S-adenosyl-L-methionine.
Identifier: GO:0004478
Parent terms: is a transferase activity, transferring alkyl or aryl (other than methyl) groups
